interleukin-20 receptor binding
Homo sapiens, Gene Ontology annotations

Binding to an interleukin-20 receptor.

Identifier: GO:0045517
Parent terms: is a cytokine receptor binding
Aspect: molecular function
Evidence codes: IEA electronic annotation; TAS traceable author statement

Genes annotated directly (1):
- IL20 (interleukin 20): enables, TAS PMID:11470428; IEA
